Organism: Homo sapiens
Source: Enrichr library Reactome 2022
Set type: genes taking part in a curated pathway
Resource: https://reactome.org/download-data

Genes (26):
- ADI1 (acireductone dioxygenase 1)
- ADO (2-aminoethanethiol dioxygenase)
- AHCY (adenosylhomocysteinase)
- APIP (APAF1 interacting protein)
- BHMT (betaine--homocysteine S-methyltransferase)
- BHMT2 (betaine--homocysteine S-methyltransferase 2)
- CDO1 (cysteine dioxygenase type 1)
- CSAD (cysteine sulfinic acid decarboxylase)
- ENOPH1 (enolase-phosphatase 1)
- ETHE1 (ETHE1 persulfide dioxygenase)
- GADL1 (GAD like acidic amino acid decarboxylase 1)
- GOLT1A (golgi transport 1A)
- GOT2 (glutamic-oxaloacetic transaminase 2)
- LOC102724560 (cystathionine beta-synthase like)
- MAT1A (methionine adenosyltransferase 1A)
- MPST (mercaptopyruvate sulfurtransferase)
- MRI1 (methylthioribose-1-phosphate isomerase 1)
- MTAP (methylthioadenosine phosphorylase)
- MTR (5-methyltetrahydrofolate-homocysteine methyltransferase)
- MTRR (5-methyltetrahydrofolate-homocysteine methyltransferase reductase)
- SLC25A10 (solute carrier family 25 member 10)
- SQOR (sulfide quinone oxidoreductase)
- SUOX (sulfite oxidase)
- TSTD1 (thiosulfate sulfurtransferase like domain containing 1)
- TXN2 (thioredoxin 2)
- VSIG2 (V-set and immunoglobulin domain containing 2)

Gene list: Sulfur Amino Acid Metabolism R-HSA-1614635
